transfer
Homo sapiens, Harmonizome dataset GeneRIF Biological Term Annotations

Set type: biological term
Association: gene-biological term associations from literature-supported statements describing functions of genes
Measurement: association by literature curation

Genes (457):
ABCA1, ABCB1, ABCC1, ABO, ADAMTS1, ADAMTS13, ADARB1, ADCY6, ADGRG6, ADIPOQ, ADM, ADRB3, AGTRAP, AHSP, AKR1C3, AKT1, ALB, AMBP, ANGPTL3, AP3D1, APEX1, APOA1, APOA4, APOA5, APOB,
APOBEC3A, APOBEC3G, APOC1, APOE, APOF, APOM, APP, APPL1, APPL2, ARG2, ARHGAP1, ARL8B, ARRB1, ARRB2, ARSA, AS3MT, ATAD3A, ATOX1, ATP2A1, ATP2A2, ATP7B, ATXN3, B4GALNT3, B4GALNT4, BAX,
BDNF, BGN, BIRC5, BMP2, BST2, CA2, CA3, CALCA, CALM1, CASP3, CASP9, CAT, CAV1, CCL2, CCN2, CCND1, CCS, CD14, CD1A, CD1B, CD1C, CD207, CD209, CD24, CD3D,
CD40LG, CD55, CD63, CD80, CD81, CD8A, CD9, CDA, CDK5, CDKN1A, CDKN1B, CDKN2A, CDKN2C, CEL, CERS4, CERT1, CETP, CFH, CFI, CFTR, CGB3, CHGA, CHST10, CIAPIN1, CIDEA,
CISD1, CLDN1, CLEC1B, CLIC1, CMA1, COL18A1, COX17, CPTP, CRIPTO, CRK, CRP, CRYGD, CRYGS, CSF1, CSK, CTSD, CXCL12, CXCL8, CXCR1, CXCR2, CXCR4, CYBB, CYCS, CYGB, CYP19A1,
CYP27B1, CYP2W1, CYP3A4, DAG1, DCN, DDAH2, DIABLO, DLC1, DLL4, DMD, DOCK1, EEF1E1, EGFR, EGR1, EIF2B4, ERCC5, ERN1, ERO1A, ESR1, ESYT2, ETFA, ETFB, F2, F2R, F2RL1,
F2RL3, F3, F8, F9, FAAH, FBLN5, FCGRT, FGB, FGF7, FPGT, FSHR, FUT3, FXN, GAD1, GAD2, GCH1, GCLC, GDNF, GH1, GJA1, GJA4, GJA5, GJC1, GJD4, GLTP,
GNAS, GNLY, GPBAR1, GRB2, GRK2, GSK3B, GYPA, GZMB, H19, HBB, HBE1, HBG1, HCRTR1, HCRTR2, HDAC2, HDAC6, HDLC3, HGF, HIF1A, HMGB1, HMOX1, HNF4A, HOXD3, HRAS, HS6ST1,
HS6ST2, HSF1, HSPA8, HVCN1, IAPP, IDUA, IFNG, IGF1, IGF1R, IHH, IL10, IL13, IL15RA, IL17A, IL2, IL37, IL4, IL6, ING1, INSR, IRAK4, ISCA1, ISCA2, ISG15, ITGAV,
ITGB2, ITGB6, KAT2A, KCNJ11, KCNMA1, KCNQ1, KCNQ3, KIF1A, KITLG, KLK10, KRAS, LBP, LCAT, LIPC, LPL, LPP, LY75, LY96, MAGED1, MAPK14, MAPK8, MAPT, MB, MCHR2, MGC16025,
MGMT, MIR21, MIR214, MIR34A, MIR34C, MMAB, MME, MMP1, MMP12, MMP2, MMP3, MMP9, MMS19, MMUT, MPG, MPI, MPO, MPST, MRE11, MT-ATP6, MT-TI, MT-TK, MT-TQ, MTNR1A, MTNR1B,
MTRR, MTTP, MXD1, MYH6, MYO7A, NBN, NCF1C, NCF2, NDOR1, NDUFA13, NEDD8, NFKB1, NFS1, NGB, NME1, NME4, NOP53, NOS1, NOS2, NOS3, NOX4, NPC1, NPC2, NPLOC4, NR2F1,
NR3C2, NRP1, NSUN2, NTRK1, NUB1, OGT, OSBP, PAK2, PARP10, PAX6, PC, PCK1, PCTP, PDGFRA, PDHA1, PDIA2, PDLIM7, PEX19, PEX3, PGR, PIEZO1, PIK3CG, PIK3R2, PITPNC1, PLA2G7,
PLEKHA8, PLIN2, PLTP, PNMT, POLB, POLK, PON1, POR, POU2F1, PPARD, PPARG, PPCS, PPIA, PPIP5K2, PPP1R11, PPP1R7, PRKDC, PRMT1, PRMT6, PRNP, PRORP, PSMB9, PTEN, PTGIS, PTGS2,
PTK2, PTK2B, PTPN23, PTX3, QSOX1, RAB11B, RAC1, RAD50, RAD51, RAD52, RAMP3, RBP4, RBX1, RETN, ROCK1, RPA1, RPL23, S100A1, SCARB1, SCGB1A1, SCO1, SCP2, SEC22B, SELL, SERPINA1,
SERPIND1, SERPINF1, SGCA, SHC1, SHOX, SIDT1, SIRT1, SLC22A5, SLC25A4, SLC5A5, SLC8A1, SMG1, SNCA, SOD1, SOD2, SOD3, SOX2, SRC, SRGN, SRM, SSTR2, STAR, STARD4, STARD5, STARD6,
STAT3, SUOX, SYNRG, SYVN1, TAL1, TAS1R2, TAS1R3, TAT, TBX21, TBXAS1, TF, TFEB, TGFB1, TGFB2, TGFBR2, TIMP1, TLR2, TLR4, TNFAIP6, TNFRSF17, TNFSF10, TP53, TRDMT1, TRHR, TRMU,
TRPC5, TSHR, TTPA, TTR, TYRP1, UBA5, UBA7, UBC, UBE2D2, UBE2H, UBE2L3, UBE2L6, UBE3B, UCK2, UFD1, UFM1, UGGT1, UGT1A1, UGT1A6, USP36, USP8, VCP, VDR, VEGFA, VEGFD,
VKORC1, WARS1, WFDC1, WIF1, XIAP, XYLT2, YWHAQ
